Organism: Rattus norvegicus
Source: Rat Genome Database disease ontology annotations
Evidence codes: ISO sequence orthology

Genes annotated directly (3):
- Aqp1 (aquaporin 1): ISO from CTD PMID:22865611
- Ubiad1 (UbiA prenyltransferase domain containing 1): ISO from CTD PMID:23533172
- Ift122 (intraflagellar transport 122): ISO from CTD PMID:20493458

Disease: Cardiac Edema
Abnormal fluid retention by the body due to impaired cardiac function or heart failure. It is usually characterized by increase in venous and capillary pressure, and swollen legs when standing. It is different from the generalized edema caused by renal dysfunction (NEPHROTIC SYNDROME).
Identifier: DOID:9002860
Synonyms: Cardiac Edemas
Parent terms: is a congestive heart failure; is a Edema
